# carbohydrate catabolic process

Organism: Pseudomonas aeruginosa PAO1
Source: Gene Ontology annotations
Aspect: biological process
Evidence codes: IBA biological aspect of ancestor; IDA direct assay; IEA electronic annotation; IMP mutant phenotype

The chemical reactions and pathways resulting in the breakdown of carbohydrates, any of a group of organic compounds based of the general formula Cx(H2O)y.

Genes annotated directly (4):
- fruK (1-phosphofructokinase): involved in, IEA
- PA2215 (hypothetical protein): involved in, IMP PMID:24831290; IBA
- PA2216 (hypothetical protein): involved in, IMP PMID:24831290
- PA2217 (aldehyde dehydrogenase): involved in, IDA PMID:24831290

Further genes annotated to more specific terms (30):
fda mtlY PA4041 pgm PA3579 edd rbsK rpe glgP glpK pykA PA4097 eno treA PA2160 pgk PA2151 tpiA PA1487 algL pgi PA2794 pykF PA4636 PA2163
PA2162 bglX PA4153 glk gap

Identifier: GO:0016052
Synonyms: carbohydrate breakdown; carbohydrate catabolism; carbohydrate degradation; catabolic carbohydrate metabolic process; catabolic carbohydrate metabolism
Parent terms: is a carbohydrate metabolic process; is a catabolic process
Child terms with annotated genes: polysaccharide catabolic process (6); glycolytic process (10); oligosaccharide catabolic process (4); alditol catabolic process (5); D-galactonate catabolic process (1); monosaccharide catabolic process (5); Entner-Doudoroff pathway (1)
